# positive regulation of translational termination

Organism: Macaca mulatta
Source: Gene Ontology annotations
Aspect: biological process
Evidence codes: IBA biological aspect of ancestor; IEA electronic annotation

Any process that activates or increases the frequency, rate or extent of translational termination.

Genes annotated directly (2):
- JMJD4 (jumonji domain containing 4): involved in, IBA; IEA
- EIF5A2 (eukaryotic translation initiation factor 5A2): involved in, IEA

Identifier: GO:0045905
Synonyms: up regulation of translational termination; up-regulation of translational termination; upregulation of translational termination
Parent terms: is a regulation of translational termination; is a positive regulation of protein-containing complex disassembly; is a positive regulation of translation
Regulates: positively regulates translational termination
